Organism: Homo sapiens
Source: miEAA, NPInter mature

microRNAs (13):
- hsa-miR-92b-3p
- hsa-miR-335-3p
- hsa-miR-363-5p
- hsa-miR-665
- hsa-miR-613
- hsa-miR-212-5p
- hsa-miR-326
- hsa-miR-25-3p
- hsa-miR-22-3p
- hsa-miR-330-3p
- hsa-miR-378c
- hsa-miR-92a-1-5p
- hsa-miR-367-3p

microRNA set: TFB1M
